quinolinate metabolic process
Candida albicans SC5314, Gene Ontology annotations

The chemical reactions and pathways involving quinolinate, the anion of quinolinic acid, also known as 2,3-pyridinedicarboxylic acid.

Identifier: GO:0046874
Synonyms: quinolinate metabolism
Parent terms: is a dicarboxylic acid metabolic process; is a pyridine-containing compound metabolic process
Child terms with annotated genes: quinolinate catabolic process (1)
Aspect: biological process
Evidence codes: IBA biological aspect of ancestor

Genes annotated directly (1):
- CAALFM_CR05440WA (3-hydroxyanthranilate 3,4-dioxygenase): involved in, IBA

Further genes annotated to more specific terms (1):
CAALFM_C107840WA
